GO0021795 cerebral cortex cell migration
Homo sapiens, miEAA, miRWalk GO mature

microRNAs (27):
- hsa-let-7a-5p
- hsa-let-7f-5p
- hsa-miR-1-3p
- hsa-miR-128-3p
- hsa-miR-133a-3p
- hsa-miR-133b
- hsa-miR-146a-5p
- hsa-miR-155-5p
- hsa-miR-16-5p
- hsa-miR-183-5p
- hsa-miR-196a-5p
- hsa-miR-197-3p
- hsa-miR-21-5p
- hsa-miR-22-3p
- hsa-miR-221-3p
- hsa-miR-25-3p
- hsa-miR-26a-5p
- hsa-miR-27a-3p
- hsa-miR-301b-3p
- hsa-miR-30a-5p
- hsa-miR-335-5p
- hsa-miR-542-5p
- hsa-miR-562
- hsa-miR-628-3p
- hsa-miR-7-5p
- hsa-miR-92a-3p
- hsa-miR-940
